Organism: Homo sapiens
Source: Probes & Drugs

Targets (7):
- GRIN1 (glutamate ionotropic receptor NMDA type subunit 1): biochemical pActivity 8.63
- GRIN2A (glutamate ionotropic receptor NMDA type subunit 2A): biochemical pActivity 8.63
- GRIN2B (glutamate ionotropic receptor NMDA type subunit 2B): biochemical pActivity 8.63
- GRIN2C (glutamate ionotropic receptor NMDA type subunit 2C): biochemical pActivity 8.63
- GRIN2D (glutamate ionotropic receptor NMDA type subunit 2D): biochemical pActivity 8.63
- GRIN3A (glutamate ionotropic receptor NMDA type subunit 3A): biochemical pActivity 8.63
- GRIN3B (glutamate ionotropic receptor NMDA type subunit 3B): biochemical pActivity 8.63

Compound: Fluorfenidine F-18
